Organism: Homo sapiens
Source: miEAA, NPInter precursor

microRNAs (8):
- hsa-mir-137
- hsa-mir-196a-2
- hsa-mir-222
- hsa-mir-32
- hsa-mir-320a
- hsa-mir-411
- hsa-mir-421
- hsa-mir-451a

microRNA set: NONHSAG040194
